Organism: Rattus norvegicus
Source: Alliance of Genome Resources disease annotations
Evidence codes: IEA electronic annotation

Associated genes (1):
- Prkra (protein activator of interferon induced protein kinase EIF2AK2): implicated via orthology, IEA based on PRKRA (Hsa)

Disease: dystonia 16
A multifocal dystonia that is characterized by early-onset progressive limb dystonia, laryngeal and oromandibular dystonia, and parkinsonism, and that has material basis in autosomal recessive inheritance of homozygous mutation in the protein activator of interferon induced protein kinase EIF2AK2 (PRKRA) gene on chromosome 2q31.
Identifier: DOID:0090048
Synonyms: DYT16; MIM:612067; PRKRA-RELATED CONDITION
Parent terms: is a autosomal recessive disease; is a multifocal dystonia
